# Tibial Fractures

Organism: Homo sapiens
Source: Rat Genome Database disease ontology annotations
Evidence codes: IDA direct assay; ISO sequence orthology

Fractures of the TIBIA.

Genes annotated directly (13):
- BMP2 (bone morphogenetic protein 2): ISO PMID:16651391
- BMP3 (bone morphogenetic protein 3): ISO PMID:16651391
- BMP4 (bone morphogenetic protein 4): ISO PMID:16651391
- BMP6 (bone morphogenetic protein 6): ISO PMID:23097200
- BMP7 (bone morphogenetic protein 7): ISO PMID:16651391
- CASP1 (caspase 1): ISO PMID:19853379
- IL18 (interleukin 18): ISO PMID:19853379
- PDGFB (platelet derived growth factor subunit B): treatment, IDA PMID:17676626
- PGF (placental growth factor): ISO PMID:16614757
- PTH (parathyroid hormone): IDA PMID:23585311
- TNFRSF11A (TNF receptor superfamily member 11a): ISO PMID:18592139
- TNFRSF11B (TNF receptor superfamily member 11b): ISO PMID:18592139
- TNFSF11 (TNF superfamily member 11): ISO PMID:18592139

Further genes annotated to more specific terms (2):
COL2A1, FN1

Identifier: DOID:9001547
Synonyms: Segond Fracture; Tibial Fracture; Tillaux Fracture; Toddler's Fracture; Toddler Fracture; Toddlers Fracture
Parent terms: is a Bone Fractures; is a Leg Injuries
Child terms with annotated genes: spondylometaphyseal dysplasia corner fracture type (2)
